signaling receptor activator activity
Bos taurus, Gene Ontology annotations

The function of interacting (directly or indirectly) with receptors such that the proportion of receptors in the active form is increased.

Identifier: GO:0030546
Synonyms: signalling receptor activator activity
Parent terms: is a signaling receptor regulator activity; is a molecular function activator activity
Child terms with annotated genes: transmembrane receptor protein tyrosine kinase activator activity (7); acetylcholine receptor activator activity (1); receptor ligand activity (476)
Aspect: molecular function
Further genes annotated only to more specific terms: 479
Evidence codes: IEA electronic annotation

Genes annotated directly: enables, IEA (6):
- AGRN (agrin)
- ENG (endoglin)
- JAK2 (Janus kinase 2)
- LYN (LYN proto-oncogene, Src family tyrosine kinase)
- PARK7 (Parkinsonism associated deglycase)
- PRKCE (protein kinase C epsilon)
